Pathway: mefenamic acid pharmacodynamics pathway
Species: Rattus norvegicus
Database: Rat Genome Database Pathway Ontology annotations
Description: The pathway of mefenamic acid-target interaction and of the biochemical or physiological responses to drug. The drug is a non-selective cyclooxygenase (COX) inhibitor. Genetic variations can cause differences in the response of the organism to the drug.
Identifier: PW:0001953
Parent terms: is a mefenamic acid drug pathway
Evidence codes: ISO sequence orthology

Genes annotated directly: ISO from SMPDB (27):
Ptgds, Gpx1, Lta4h, Prxl2b, Cyp2j4, Ptgs1, Cyp4f18, Akr1c3, Ephx2, Alox12b, Alox15, Alox12, Ggt1, Alox5, Ltc4s, Ptgs2, Cyp4f6, Tbxas1, Cyp2e1, Alox15b, Ptges, Cyp2c79, Cyp2b3, Cbr1, Pla2g4b,
Cyp2u1, Ptgis
